PDK4 (pyruvate dehydrogenase kinase 4)
Homo sapiens, KEA3, STRING library

Content: functional partners from STRING

Associated proteins (1221):
A1BG-AS1, A2M, AACS, AADAT, AASDH, AASS, ABCA1, ABCA2, ABCB11, ABCD1, ABCD2, ABCF1, ABCF2, ABCF3, ABCG1, ABCG2, ABCG5, ABCG8, ABHD1, ABHD5, ABRA, ACAA1, ACAA2, ACACA, ACACB,
ACAD10, ACAD11, ACADL, ACADM, ACADS, ACADSB, ACADVL, ACAT1, ACCS, ACCSL, ACLY, ACO1, ACO2, ACOT1, ACOT11, ACOT12, ACOT13, ACOT2, ACOT4, ACOT6, ACOT8, ACOT9, ACOX1, ACOX2, ACOX3,
ACP1, ACSF2, ACSF3, ACSL1, ACSL3, ACSL4, ACSL5, ACSM3, ACSM5, ACSS1, ACSS2, ACTA1, ACTB, ACTG1, ACTN3, ACVR1C, ACVR2A, ACVR2B, ACVRL1, ADCK1, ADCK2, ADCK5, ADCY4, ADCY5, ADH1A,
ADH1B, ADHFE1, ADIPOQ, ADIPOR1, ADIPOR2, ADORA2B, ADRB1, ADRB3, ADSL, ADSS1, AEBP1, AFG3L2, AGL, AGRP, AGT, AGTR1, AGXT, AHSG, AKT1, AKT2, AKT3, ALAD, ALAS1, ALAS2, ALB,
ALDH18A1, ALDH1A1, ALDH1L2, ALDH2, ALDH3A1, ALDH9A1, ALDOA, ALDOB, ALDOC, ALG5, ALOX15B, AMIGO2, AMPD3, ANGPTL3, ANGPTL4, ANKRA2, ANKRD1, ANKRD23, APOA1, APOA4, APOA5, APOB, APOC3, APOD, APOE,
AQP1, AQP3, AQP4, AQP7, AQP9, ARG2, ARID4B, ARL6, ARNT, ARRDC2, ARRDC4, ASB2, ASB4, ASB5, ASNSD1, ASS1, ATF3, ATIC, ATP10D, ATP2A2, ATP5F1B, ATP5F1D, ATP5MC1, ATP5PB, ATP5PF,
ATP7A, ATP7B, ATR, AUH, BAG6, BAIAP2, BBOX1, BCAT1, BCAT2, BCKDHB, BCL2A1, BCL2L1, BCL6, BDH1, BHLHE40, BHMT, BICC1, BIVM-ERCC5, BMAL1, BMAL2, BMX, BNIP3, BOLA2, BOLA2B, BPGM,
BRMS1L, BTD, BUB1B-PAK6, C1QA, C1QB, C1QTNF12, C2orf66, CALM1, CALM2, CALM3, CALR, CALR3, CANX, CAP2, CASP3, CAT, CCBE1, CCDC190, CCDC69, CCL2, CCN2, CCND2, CCNG2, CD300A, CD36,
CD68, CDC25A, CDC25B, CDC25C, CDK1, CDK14, CDK15, CDK16, CDK17, CDK18, CDK2, CDK3, CDK4, CDK6, CDYL, CDYL2, CEBPA, CEBPB, CEBPD, CES1, CFH, CHDH, CHORDC1, CHST6, CIDEA,
CIDEB, CIDEC, CIITA, CKB, CKM, CKMT1A, CKMT1B, CKMT2, CLIC1, CLIP4, CLOCK, CLPB, CLPP, CLPX, CNOT3, COASY, COPA, COQ8A, COQ8B, COX10, COX4I1, COX4I2, COX5A, COX5B, COX7A1,
COX7B, CP, CPB2, CPE, CPOX, CPT1A, CPT1B, CPT1C, CPT2, CPXM1, CRAT, CRBN, CREB1, CREB3L3, CROT, CRY1, CRY2, CRYAB, CRYBA2, CS, CSRNP1, CSRP3, CTSL, CTU1, CYB5R4,
CYC1, CYCS, CYP27A1, CYP2E1, CYP2J2, CYP7A1, CYP7B1, CYP8B1, DAPP1, DBP, DDIT4, DDX54, DDX60, DDX60L, DECR1, DGAT1, DGAT2, DHCR24, DIO2, DLAT, DLD, DLST, DMC1, DNAJB1, DNAJB4,
DNAJC10, DNAJC9, DNM1L, DPEP2, DPM1, DR1, DUSP1, DUSP12, DYRK1A, DYRK1B, DYRK2, DYRK3, DYRK4, E2F1, EBF2, ECD, ECH1, ECHDC1, ECHDC2, ECHS1, ECI1, ECI2, EEIG2, EGF, EGLN1,
EGLN2, EGLN3, EGR1, EHHADH, EHMT2, EIF4E, EIF4EBP1, EIF5A, EIF5A2, EIF5AL1, EIF5B, ELOA, ELOA3P, ELOVL3, ELOVL5, ELOVL6, ENHO, ENO1, ENO3, ENO4, ENPP2, EP300, EPAS1, EPHB6, EPHX2,
EPRS1, ERCC5, ERRFI1, ESR1, ESRRA, ESRRG, ETFB, ETFDH, EXOSC10, FA2H, FABP1, FABP2, FABP3, FABP4, FABP5, FADS1, FADS2, FAM107A, FAM43A, FASN, FBP1, FBP2, FBXO32, FCF1, FDFT1,
FDPS, FGA, FGF19, FGF21, FH, FHIP2A, FILIP1L, FIS1, FITM1, FKBP15, FKBP5, FKBP9, FLAD1, FLNC, FMO2, FMO4, FMOD, FOS, FOXG1, FOXM1, FOXO1, FOXO3, FOXO4, FRMPD2, FTO,
G0S2, G6PC1, G6PC2, G6PD, GABPA, GABPB1, GAD1, GADD45A, GADD45G, GALE, GALK1, GALK2, GALM, GAPDH, GAPDHS, GARS1, GART, GATA4, GATA6, GBE1, GCG, GCK, GCKR, GFPT1, GFPT2,
GGCT, GHR, GIN1, GK, GLMP, GLS2, GLUD1, GLUL, GMPS, GNB4, GNE, GNG11, GOT2, GPAM, GPD1, GPD1L, GPD2, GPHN, GPI, GPT, GPT2, GPX1, GPX3, GRIN3B, GRPR,
GSK3A, GSK3B, GTF2B, GTF2I, GUCY1A1, GUCY1A2, GYG1, GYS1, GYS2, H2BC1, H2BC10, H2BC15, H2BC4, H2BC6, H2BC7, H2BC9, H3-7, H4C1, H4C11, H4C12, H4C13, H4C14, H4C15, H4C16, H4C2,
H4C3, H4C4, H4C5, H4C6, H4C8, H4C9, H6PD, HADH, HADHA, HADHB, HAO1, HAO2, HAS1, HAS2, HAS3, HBB, HDAC4, HDDC3, HHATL, HIBCH, HIF1A, HIPK1, HIPK2, HIPK3, HIPK4,
HK1, HK2, HK3, HMBS, HMGCL, HMGCR, HMGCS1, HMGCS2, HMOX1, HNF1A, HNF4A, HOXA4, HPGD, HPRT1, HPS3, HRAS, HSD11B1, HSD11B1L, HSD17B4, HSD17B7, HSDL2, HSF1, HSF2, HSF4, HSFX1,
HSFX2, HSP90AA1, HSP90AB1, HSP90B1, HSPA12A, HSPA1A, HSPA4, HSPA4L, HSPA5, HSPA8, HSPB7, HSPD1, HTRA1, HTRA2, HTRA3, HTRA4, IBSP, IDH1, IDH2, IDH3A, IDH3B, IFRD1, IGF1, IGF1R, IGF2,
IGF2BP1, IGF2BP3, IGF2R, IGFALS, IGFBP1, IGFBP2, IGFBP3, IGFBP5, IKBKB, IKBKE, IL10, IL1B, IL6, IL6ST, ILKAP, INS, INSIG1, INSR, INSRR, IP6K2, IP6K3, IREB2, IRS1, IRS2, ISCA1,
ITM2A, ITPKB, IYD, JADE2, JAG2, JAK2, JUN, KANK4, KAT2A, KCNH1, KCNH5, KCTD6, KCTD9, KDM1A, KDM6A, KDM6B, KERA, KIF11, KL, KLF10, KLF11, KLF15, KLF9, KLHL15, KLHL29,
KRABD2, KRAS, KYAT1, KYAT3, L2HGDH, LACC1, LAPTM5, LDHA, LDHB, LDHD, LDLR, LEP, LEPR, LGSN, LHX4-AS1, LINGO2, LIPC, LIPE, LMF1, LOC102724560, LONP1, LONRF2, LONRF3, LPIN1, LPIN2,
LPL, LRRK1, LRRK2, LURAP1L, LYVE1, MAN2A2, MAN2B2, MAOB, MAP2K1, MAP2K2, MAP2K5, MAP3K1, MAP3K14, MAP3K19, MAP3K2, MAP3K3, MAP3K4, MAPK1, MAPK11, MAPK12, MAPK13, MAPK14, MAPK15, MAPK3, MAPK4,
MAPK6, MAPK7, MAPK8, MAPK9, MARCHF6, MAT2A, MB, MBTPS2, MCAT, MCCC1, MDH1, MDH1B, MDH2, ME1, MED13, MEF2A, MEF2C, MEF2D, MERTK, METTL16, METTL21C, MEX3A, MFN1, MFN2, MGLL,
MIMS2, MLXIP, MLXIPL, MLYCD, MOGAT1, MOGAT2, MOGS, MPC1, MPC2, MPZL2, MRPL55, MRPS12, MSMO1, MSTN, MT-CO1, MT-CO2, MT-CYB, MT-ND1, MT-ND6, MT1A, MTHFR, MTOR, MUC13, MVK, MYC,
MYF5, MYF6, MYH1, MYH10, MYH13, MYH14, MYH15, MYH2, MYH3, MYH4, MYH6, MYH7, MYH7B, MYH8, MYL1, MYL3, MYOD1, MYOG, NAALAD2, NACA2, NADSYN1, NAMPT, NARS2, NCOA1, NCOR1,
NCOR2, NDRG2, NDUFA2, NDUFA7, NDUFA9, NDUFAB1, NDUFAF6, NDUFB8, NDUFC2, NDUFS1, NDUFS8, NDUFV1, NEK1, NEK4, NEUROD1, NFIL3, NFKB1, NFKBIA, NIT1, NIT2, NNT, NOCT, NOS3, NOTCH1, NOX1,
NPAS2, NPC1L1, NPPA, NPPB, NPR1, NPR3, NPY, NQO1, NR0B2, NR1D1, NR1H3, NR1H4, NR1I2, NR3C1, NR4A1, NR4A2, NR4A3, NRF1, NRIP1, NTRK2, NUP37, NUS1, NYNRIN, OBSCN, OGA,
OGDH, OGT, OPA1, OPLAH, ORC4, OSBPL3, OTC, OXCT1, OXSM, OXSR1, PAIP1, PAK1, PAK2, PAK3, PAK4, PAK5, PANX1, PANX2, PANX3, PARM1, PASK, PC, PCID2, PCK1, PCK2,
PDAP1, PDCD4, PDF, PDHA1, PDHA2, PDHB, PDHX, PDK1, PDK2, PDK3, PDP1, PDP2, PDPK1, PDPR, PDSS1, PDSS2, PER1, PER2, PER3, PEX11A, PEX13, PFKFB1, PFKFB2, PFKFB3, PFKFB4,
PFKL, PFKM, PFKP, PGAM2, PGC, PGK1, PGK2, PGM2, PGM3, PGM5, PGPEP1, PGR, PHACTR1, PHEX, PHGDH, PHLPP2, PI4KA, PI4KB, PIK3C2A, PIK3C2B, PIK3C2G, PIK3C3, PIK3CA, PIK3CB, PIK3CD,
PIK3CG, PIK3R1, PIK3R2, PIK3R3, PIN1, PIN4, PINK1, PKLR, PKM, PLA1A, PLAAT3, PLEKHF1, PLEKHJ1, PLIN1, PLIN2, PLIN3, PLIN4, PLIN5, PLTP, PMM1, PMM2, PMVK, PNLIP, PNMA8B, PNPLA2,
PNPLA3, PNPLA7, POLG2, POMC, PON1, PON2, PON3, POTEF, PP2D1, PPA2, PPARA, PPARD, PPARG, PPARGC1A, PPARGC1B, PPAT, PPIA, PPIB, PPIF, PPM1A, PPM1B, PPM1D, PPM1E, PPM1F, PPM1G,
PPM1K, PPM1L, PPM1N, PPP1R1A, PPP1R27, PPP1R3C, PPP1R3G, PPP3CA, PPP5C, PPP5D1P, PPP6R1, PPP6R2, PPP6R3, PPRC1, PPTC7, PRDM16, PRDX1, PRDX3, PRELID3B, PRKAA1, PRKAA2, PRKAB1, PRKACG, PRKAG1, PRKAG2,
PRKAG3, PRKCD, PRKCE, PRKCZ, PRKDC, PRKG1, PRL, PRMT3, PRPS1, PRPS1L1, PRPS2, PRPSAP1, PRPSAP2, PRTFDC1, PRXL2B, PSAP, PSAT1, PSMC1, PSMD4, PSMD9, PSPH, PTEN, PTGDS, PTGS2, PTK6,
PTMS, PTPMT1, PTPN1, PTPN23, PTPRF, PTPRG, PUDP, PYGL, PYGM, QTGAL, RAD51, RAD51B, RAD51C, RAD51D, RAD52, RALGPS1, RALGPS2, RANGRF, RAPGEF1, RASD1, RASGEF1B, RASGRF1, RASGRF2, RASGRP1, RASGRP2,
RASGRP3, RASGRP4, RBKS, RBM7, RBP7, RDH11, REN, RETN, RETSAT, RGN, RGS16, RGS2, RHBDD1, RHBDD2, RHBDD3, RHEB, RHOB, RHOBTB3, RICTOR, RIDA, RIIAD1, RIMKLB, RIPK4, RNASEL, RPE,
RPL29, RPLP0, RPS19BP1, RPS23, RPS26, RPS6, RPS6KB1, RPS6KB2, RPTOR, RTL1, RXRA, RXRG, SAMM50, SART3, SAT1, SCAND3, SCAP, SCARB1, SCARB2, SCD, SCD5, SCPEP1, SCRT1, SCRT2, SDHA,
SDHB, SDHC, SDHD, SDR39U1, SDR42E1, SEL1L3, SERPINA1, SERPINE1, SGK1, SGK2, SGK3, SH3PXD2A, SH3PXD2B, SIRT1, SIRT2, SIRT3, SIRT4, SIRT5, SIRT6, SIRT7, SLC11A1, SLC11A2, SLC16A3, SLC16A4, SLC16A7,
SLC1A5, SLC1A7, SLC25A20, SLC25A21, SLC25A23, SLC25A25, SLC25A30, SLC25A33, SLC25A5, SLC27A1, SLC27A2, SLC27A4, SLC27A6, SLC2A1, SLC2A10, SLC2A12, SLC2A13, SLC2A14, SLC2A2, SLC2A3, SLC2A4, SLC2A5, SLC2A6, SLC2A8, SLC33A2,
SLC38A9, SLC5A1, SLC5A10, SLC6A6, SLC7A1, SLC7A5, SLC7A6, SLC7A7, SLC9B2, SLC9D1, SMAD5, SMARCA2, SMC6, SMG1, SMPX, SMUG1, SMYD1, SNX29, SOCS3, SOD1, SOD2, SOD3, SORBS1, SOS1, SOS2,
SPNS2, SPTLC1, SPTLC2, SQLE, SQSTM1, SRC, SREBF1, SREBF2, SRP54, STAT3, STAT5A, STAT5B, STK11, STK32A, STK32B, STK32C, SUCLA2, SUCLG1, TAB1, TAF4, TAF4B, TALDO1, TAPBP, TAT, TBC1D1,
TBC1D4, TBP, TCEAL8, TCF7L2, TDO2, TDRKH, TEF, TEN1-CDK3, TFAM, TFB1M, TFB2M, TFF1, TGFBR2, THOC1, THRA, THRB, THRSP, TIGAR, TLR4, TMEM161B, TMEM176B, TMEM222, TMEM26, TMT1A, TNF,
TNFSF11, TNNI1, TNNI2, TNNI3K, TNNT1, TNS1, TOMM20, TOP1MT, TOP2A, TOP2B, TP53, TP53RK, TPI1, TREH, TRIB3, TRIM54, TRIM55, TRIM63, TRIO, TRIT1, TRPM5, TRRAP, TSC22D3, TSFM, TTI1,
TTN, TTR, TUFM, TVP23B, TXK, TXNIP, TXNRD1, TYMS, TYSND1, UBE2G2, UCP1, UCP2, UCP3, UFSP2, UGDH, UGP2, UNC13C, UPB1, UROD, USH1C, VARS1, VCAM1, VDAC1, VEGFA, VLDLR,
VNN1, VNN2, VNN3P, VSIG10L, VSIG2, VSIG4, WDTC1, WFDC5, WIPI1, WIPI2, XIRP1, XRCC3, XRCC6, YIPF1, ZBTB16, ZBTB2, ZEB1, ZMPSTE24, ZNF750, ZNF783, ZSCAN29
